GO term: complement activation, classical pathway
Species: Mus musculus
Database: Gene Ontology annotations
Description: Any process involved in the activation of any of the steps of the classical pathway of the complement cascade which allows for the direct killing of microbes, the disposal of immune complexes, and the regulation of other immune processes.
Identifier: GO:0006958
Synonyms: complement cascade, classical pathway
Parent terms: is a complement activation; part of humoral immune response mediated by circulating immunoglobulin
Aspect: biological process
Evidence codes: IBA biological aspect of ancestor; IDA direct assay; IEA electronic annotation; IMP mutant phenotype; ISO sequence orthology; ISS sequence or structural similarity; NAS non-traceable author statement

Genes annotated directly (23):
- Ighe (Immunoglobulin heavy constant epsilon): involved in, IBA
- C1s2 (complement component 1, s subcomponent 2): acts upstream of or within, ISO | involved in, ISO
- C3 (complement component 3): involved in, ISS; ISO
- AI182371 (expressed sequence AI182371): involved in, ISO
- Hc (hemolytic complement): involved in, ISS; ISO
- C2 (complement C2): acts upstream of or within, ISO | involved in, ISS; ISO
- C1qc (complement component 1, q subcomponent, C chain): involved in, NAS PMID:11527969; IBA; IEA; ISO
- C1ra (complement component 1, r subcomponent A): acts upstream of or within, ISO | involved in, ISS; ISO
- Ighg (Immunoglobulin heavy chain (gamma polypeptide)): involved in, IBA; IEA
- C4a (complement C4A): involved in, ISS
- C1s1 (complement component 1, s subcomponent 1): acts upstream of or within, ISO | involved in, ISO
- Crp (C-reactive protein, pentraxin-related): involved in, ISO
- Ighg3 (Immunoglobulin heavy constant gamma 3): acts upstream of or within, IDA PMID:11901193 | involved in, IBA
- C4b (complement C4B): involved in, ISS
- C1qa (complement component 1, q subcomponent, alpha polypeptide): acts upstream of or within, IMP PMID:11901193 | involved in, NAS PMID:11527969; IBA; IEA; ISO
- Ighg2b (immunoglobulin heavy constant gamma 2B): acts upstream of or within, IDA PMID:11901193; IDA PMID:6952213 | involved in, IBA; IEA
- Igha (immunoglobulin heavy constant alpha): involved in, IBA
- C1rb (complement component 1, r subcomponent B): acts upstream of or within, ISO | involved in, ISS; ISO
- Ighm (immunoglobulin heavy constant mu): involved in, IBA
- C1qb (complement component 1, q subcomponent, beta polypeptide): involved in, NAS PMID:11527969; IBA; ISO
- Ighg2a (immunoglobulin heavy constant gamma 2A): acts upstream of or within, IDA PMID:11901193; IDA PMID:6952213 | involved in, IBA; IEA
- Ighg2c (immunoglobulin heavy constant gamma 2C): involved in, IBA; IEA
- Ighg1 (immunoglobulin heavy constant gamma 1 (G1m marker)): acts upstream of or within, IDA PMID:6952213 | involved in, IBA; IEA

Complexes and other annotated entities (2):
- Complement C1 complex, C1ra-C1sa variant: involved in, NAS PMID:11527969
- Complement C1 complex, C1rb-C1sb variant: involved in, NAS PMID:11527969
